Organism: Schizosaccharomyces pombe
Source: PomBase single-locus phenotype annotations

Genes whose perturbation gives this phenotype (41):
- aut12 (autophagy associated protein Aut12): mon1delta (deletion, cell growth assay) PMID:34984977
- bot1 (mitochondrial ribosomal protein subunit S45): bot1delta (deletion, cell growth assay) PMID:34984977
- clg1 (cyclin Clg1): clg1delta (deletion, cell growth assay) PMID:34984977
- cmr2 (AMP binding enzyme): cmr2delta (deletion, cell growth assay) PMID:34984977
- cps3 (zinc finger protein Cps3): cps3delta (deletion, cell growth assay) PMID:34984977
- cqd1 (ABC1 kinase family protein): cqd1delta (deletion, cell growth assay) PMID:34984977
- elp1 (elongator subunit Iki3): elp1delta (deletion, cell growth assay) PMID:34984977
- ftp105 (Ubp5 interacting protein Ftp10): hid1delta (deletion, cell growth assay) PMID:34984977
- git3 (G-protein-coupled receptor Git3): git3delta (deletion, cell growth assay) PMID:34984977
- gsk3 (serine/threonine protein kinase Gsk3): gsk3delta (deletion, cell growth assay) PMID:34984977
- hht1 (histone H3 h3.1): hht1delta (deletion, cell growth assay) PMID:34984977
- hsp104 (heat shock protein Hsp104): hsp104delta (deletion, cell growth assay) PMID:34984977
- img2 (mitochondrial 54S ribosomal protein mL49): img2delta (deletion, cell growth assay) PMID:34984977
- int6 (translation initiation factor): int6delta (deletion, cell growth assay) PMID:34984977
- mef2 (mitochondrial translation elongation factor G): gfm2delta (deletion, cell growth assay) PMID:34984977
- moe1 (translation initiation factor eIF3d): moe1delta (deletion, cell growth assay) PMID:34984977
- mrc1 (claspin): mrc1delta (deletion, cell growth assay) PMID:34984977
- mug161 (CwfJ family splicing factor mug161): mug161delta (deletion, cell growth assay) PMID:34984977
- oga1 (protein stm1): oga1delta (deletion, cell growth assay) PMID:34984977
- par1 (serine/threonine protein phosphatase PP2A regulatory subunit B-56 Par1): par1delta (deletion, cell growth assay) PMID:34984977
- pef1 (cyclin-dependent protein kinase Pho85/PhoA-like Pef1): pef1delta (deletion, cell growth assay) PMID:34984977
- pht1 (histone H2A.Z-like protein Pht1): pht1delta (deletion, cell growth assay) PMID:34984977
- pka1 (cAMP-dependent protein kinase catalytic subunit Pka1): pka1delta (deletion, cell growth assay) PMID:34984977
- plb1 (lysophospholipase 1): plb1delta (deletion, cell growth assay) PMID:34984977
- ppr4 (translation regulator Ppr4): ppr4delta (deletion, cell growth assay) PMID:34984977
- pyp1 (protein tyrosine phosphatase Pyp1): pyp1delta (deletion, cell growth assay) PMID:34984977
- rho2 (Rho family GTPase Rho2): rho2delta (deletion, cell growth assay) PMID:34984977
- rrf1 (translation termination factor Rrf1): rrf1delta (deletion, cell growth assay) PMID:34984977
- sck2 (serine/threonine protein kinase S6K family Sck2): sck2delta (deletion, cell growth assay) PMID:34984977
- shd1 (Sla1 family protein Shd1): shd1delta (deletion, cell growth assay) PMID:34984977
- SPOM_SPAC227.17C (uncharacterized protein): rea1delta (deletion, cell growth assay) PMID:34984977
- SPOM_SPAP27G11.12 (uncharacterized protein): hid3delta (deletion, cell growth assay) PMID:34984977
- SPOM_SPCC1494.08C (uncharacterized protein): SPCC1494.08cdelta (deletion, cell growth assay) PMID:34984977
- SPOM_SPCC320.03 (transcription factor): rgt1delta (deletion, cell growth assay) PMID:34984977
- SPOM_SPCC63.06 (WD repeat-containing protein): wdr89delta (deletion, cell growth assay) PMID:34984977
- SPOM_SPNCRNA.941 (ncRNA): SPNCRNA.236delta145-922 (partial_nucleotide_deletion, cell growth assay) PMID:34984977
- SPOM_SPNCRNA.989 (ncRNA): SPNCRNA.989delta (deletion, cell growth assay) PMID:34984977
- tif308 (translation initiation factor eIF3h (p40)): tif308delta (deletion, cell growth assay) PMID:34984977
- tif310 (translation initiation factor eIF3j (p35)): tif310delta (deletion, cell growth assay) PMID:34984977
- tpp1 (trehalose-6-phosphate phosphatase Tpp1): tpp1delta (deletion, cell growth assay) PMID:34984977
- wdr44 (WD repeat-containing protein): wdr44delta (deletion, cell growth assay) PMID:34984977

Phenotype: sensitive to calcofluor and potassium chloride
A phenotype observed in the vegetative growth phase of the life cycle in which cells show increased sensitivity to a combination of calcofluor and potassium chloride. Cells stop growing (and may die) at concentrations of calcofluor and potassium chloride that allow wild type cells to grow.
Identifier: FYPO:0007926
Synonyms: sensitive to calcofluor and potassium chloride during vegetative growth
Parent terms: is a increased sensitivity to chemical during vegetative growth
